Organism: Homo sapiens
Source: ChEA3 tissue library, urinary
Content: genes co-expressed with the factor in samples of this tissue

Co-expressed genes (300):
FAM20C, CTD-2192J16.22, TPCN1, DPP7, GGT7, STAG3, HLA-H, NYX, OXT, DRC10, ISM1, EIF4EBP3, TEX19, ASAP3, ACSS2, FOXE1, G0S2, SLN, SYCP2, SLC67A1, SCARF1, TMEM205, GPR143, GALNT14, LRRN4,
LINC03041, ARSA, IRX4, TTLL6, LGALS2, ARHGAP40, TMT1B, PCSK9, ENTPD6, IGSF8, PDIA5, TCEA3, LIME1, OR3A2, TPRA1, RBCK1, YBX2, PNPLA3, HCG4B, MMP15, TCAM1P, QPCTL, CLEC11A, WFDC10B, TDRD10,
EPO, ZDHHC7, OR1R1, FUCA1, CHST13, GGT1, HSD3B7, NAGS, VKORC1, IGFN1, CCDC159, FOLR1, HLA-K, HKDC1, PRSS53, PPP1R14D, GHDC, SCNN1A, COX4I2, ACTG1P4, UNC13A, HACL2, ARHGAP4, FUOM, SDSL,
CHRDL1, C16orf86, TMEM120A, ZGPAT, GCHFR, RGS14, PLCB4, PLEKHG4, PRSS8, TM6SF2, SPANXN1, IFNL4, LONRF2P1, LGMN, PBXIP1, ERP29, GUSB, CLRN3, CRELD1, HCFC1R1, TRAPPC6A, GRN, GSDMD, EDEM2, FBXL15,
STK32B, CERS4, DEFB1, NEU1, CRIP1, ICAM5, CTSF, DPM3, MNMIP1, NUCB1, HSPB2, PROS1, RP4-583P15.15, CACNA2D4, BLOC1S1, FCSK, MICOS13, SMC1B, ABTB1, SERPINA1, SCGB1C2, CLSTN3, ENPP7, CYBA, TMEM9,
TST, COX6A2, NMRAL1, IL17RC, ZFYVE27, NAGLU, TM4SF5, TMEM74B, ACP5, ACY3, COX14, PET100, SELENOM, SGSH, LPIN3, EBP, GALE, NDUFA3, TCN2, REEP6, S100A1, LTC4S, SPEG, GLB1L2, XKR7,
LRRC75B, MGMT, ALKBH7, PRR5, ACBD4, ADCY8, AZIN2, OCEL1, MTCYBP16, GPRC5C, AC006033.22, NAT8B, ACVR1B, SLC22A31, LAMP2, SCGB1C1, FKBP2, TP53I13, NEURL2, LTBP4, ZNF524, HSD17B14, DUSP23, SIL1, DSCAML1,
SIGIRR, UBXN6, CTSA, MAPK11, DNASE2, SCRN2, MEIOB, RP11-1137G4.4, WDR13, CISD3, PLAAT2, ABCA17P, POLD4, GPR108, TMPRSS6, ABCC6P2, PRAP1, NDUFA13, NR1H3, ASL, ABHD12, NDUFA2, NUDT8, PMM1, MOGS,
MCRIP2, SSC5D, TMEM82, GLMP, OGG1, RBP5, GPR156, ACOT8, CYBC1, CRB3, C1QTNF5, HCN3, PGPEP1, FBXO44, POR, SPNS3, URAHP, ZNF784, ERICH4, ABHD14B, AC009014.3, CD40, SMIM24, PTGER2, TRADD,
ARSL, C5orf46, NOXA1, SLCO4A1, TRIM54, SLC12A9, SPNS2, SMLR1, WBP1, TNFSF9, CCL15-CCL14, C10orf55, PPP1R3G, NIT2, DECR2, NPR1, ACOT4, TNFRSF14, MSRB2, NR1H2, MPST, RUSF1, FABP3, RSPH14, TMEM178B,
GLB1, ENKD1, CX3CL1, HEXIM2, SLC26A6, SLC6A18, SAT2, PLA1A, SPSB2, PDZK1IP1, ANO9, PTGDS, MFSD12, ASPDH, VPS28, ACSF2, PPFIA4, CRYM, ACADS, MT-ND1, NPM2, MPND, TAPBPL, MLXIPL, CRLS1,
HDHD3, UCN3, SLC2A5, HS1BP3, EPHB1, SDF4, NAPSA, ROMO1, LAMC3, CALML4, DCXR, MT1F, TMEM200B, MTSS2, TMEM51, WFDC3, HMHB1, ARHGEF16, CHID1, HDAC10, ATP5ME, PSG1, L1CAM, PRKRIP1, ECH1

Transcription factor: ZNF541 (zinc finger protein 541)
